Organism: Homo sapiens
Source: Enrichr library Orphanet Augmented 2021
Set type: genes associated with a disease
Resource: http://www.orphadata.org/

Genes (101):
PACS2 DIP2A ARAP1 UVSSA BRF1 SH3BP2 FBRSL1 CROCCP3 SIK3 PKD1 TRAPPC12 ZSWIM8 PPP1R12C CAPS EPN1 ZNF500 FAM193A UBXN6 AP000347 ST3GAL2 ZZEF1 ACSF3 NUMA1 PLEKHM1P1 MGRN1
HEMK1 DGKZ WDTC1 FHIP2B GGA1 TPCN2 TUBGCP6 FLYWCH1 LRCH4 SLC27A1 CROCC SLC12A9 MYO9B DNAH1 SPG7 TSLIG3C MIB2 MAP3K11 MNT MAN2C1 CCDC57 FAM53B RERE FAM193B CRTC1
PPP1R37 BICRA GAK MAPK8IP3 CABIN1 MLLT6 HEXD FCSK WDR13 ADD1 ACAP3 TECPR1 CARS2 NISCH ZNF746 PLEKHM1 CLEC16A ATG16L2 CHST12 SZT2 TNK2 ANKS3 PPP6R2 PCSK7 MECP2
MYO18A SGSM2 EHMT1 ZXDC MZF1 CUL9 TPGS1 ANKMY1 UBAP1L ANKRD13D ZNF276 CTBP1 IQSEC1 TTLL3 KDM4B TNRC18 MTHFR MAU2 DBNL DNM2 TECPR2 FAM3A CAPN10 LENG8 ABHD17A
VPS53

Gene set: Early-onset progressive encephalopathy-hearing loss-pons hypoplasia-brain atrophy syndrome ORPHA:500144
